Organism: Saccharomyces cerevisiae S288C
Source: Saccharomyces Genome Database phenotype annotations

Genes whose perturbation gives this phenotype (1):
- TEL1 (DNA-binding protein kinase TEL1): null, classical genetics, menadione-induced phosphorylation of Rad53p is abolished PMID:23747251; null, classical genetics, menadione-induced phosphorylation of Rph1p is abolished PMID:23747251

Phenotype: protein/peptide modification: absent (menadione)
Parent terms: is a protein/peptide modification: absent
